Persistent generalized lymphadenopathy
Homo sapiens, Enrichr library Jensen DISEASES

Set type: genes associated with a disease
Resource: http://diseases.jensenlab.org/

Genes (15):
SDHAF2, EPAS1, G3V173, TIMM8B, EGLN1, SDHA, PIH1D2, SDHD, NKAPD1, PGLS, RET, MAX, NF1, TMEM127, SDHB
